Transcription factor: ZBTB2 (zinc finger and BTB domain containing 2)
Species: Homo sapiens
Database: ChEA3 tissue library, muscle
Content: genes co-expressed with the factor in samples of this tissue

Co-expressed genes (300):
IL12A TRIM26 C17orf67 TULP3 DNAJA1 MYD88 WIPI2 PI4K2A ASPHD2 CDC20P1 PABPC1 RAB35 C17orf58 KDSR AVPI1 SNX9 CMTM1 RRAGC AIDA VEGFC LRRC8D PRDM8 AZI2 SHFL LY6E
LAYN RND3 MREG CD44 NR2F1 RAB5C TM2D2 CALHM2 DAXX RARG MSANTD3 BASP1 SMIM15 DCTD TWIST2 TOP1MT DNAJC25 NFE2L2 ARL4C FAM171B SNAPC2 ADM NUMBL UBE2Q1 TIMP2
DRAM1 PLEKHO2 RECK GOLPH3 KCNIP3 BTN3A3 KMT5A SF3B4 RAB8B CAMK2N1 TMEM54 TRAM1 LLNLR-271C9.1 GPNMB PLD2 FAM107B CRTAP KLF4 MOXD1 WASHC5 SLC39A1 ZFP36L2 CDKN2AIP FGFR1 HEXB
HNRNPF GNPDA1 TMCO4 STK17A PTDSS1 LGALS3 MAP2 FOXF2 LURAP1L SLC25A43 LRRC42 UBE2L6 SLC61A1 CAPG IFI16 C1R ZSCAN12P1 TAP2 GNL1 TMEM39B TOR1B SLC71A1 SCPEP1 EXT1 WTAP
SLC30A1 SOCS1 TREX2 PRSS12 WASHC2A WDR45B LTBR MED30 UTP18 LPAR1 TSPAN5 SDC4 TCFL5 SGPP1 LARP6 MMP2 CDC42EP4 VAT1 C6orf120 EMP3 MDGA1 ZNF473 STAT6 ELL2 EIF4A3
CLIP3 TRIP6 SPRED2 TWSG1 MRGPRF APOL1 TBPL1 C1S TFE3 ZC3HAV1 RAB13 PRNP GPR176 PEPD ZMPSTE24 CTSA TMEM119 CAPN5 VAMP4 MTX1LP MAPK7 NSMAF SPTLC1 OSR2 ZDHHC18
ERLIN1 TNFRSF1A G6PD MTX1 LYAR CTSK ANO7L1 RGS19 PID1 ABITRAM BOLA2 XPO6 SRRT KTI12 RAB8A CABLES1 CYBRD1 NKX6-1 DHX58 AC009950.1 PPP1R18 MRGBP TRPV4 SLC29A3 ECM1
HEBP1 OSBPL3 ULBP3 OGFR PLPP3 RP5-1024G6.9 MED29 CTR9 NADK SPSB1 CBLN3 KITLG LRRN4CL AP3S1 MEX3C UBE2Z CHN1 CD68 TRIM21 EHBP1 DUSP12 VCF1 SLC39A6 F2RL2 BDKRB2
RPL28 CTSO ASAP1 BORCS8-MEF2B STX5 MAPK3 NPM2 CDR2 SHISA5 DDX21 METRNL HSD17B11 SRP72 CLDN23 AKR1C1 ZNF581 TSHZ3 GREM1 STEAP1B PODN KCTD9 SCRN1 SLC9B2 TMEM248 PABPC1P4
ELK3 ACKR4 MEX3D POGLUT3 MEAF6 TRAF7 MAN2B1 WIPF1 THY1 SNAI2 MGAT1 ALG2 WDR46 SLC71A2 FAM180A MYC SAV1 PGM5P4 ADAM33 CITED2 MYO1D UBE2FP1 GPR108 NAALADL1 RFK
PCDHGC3 ABHD17C BAX RELA U2AF2 HRH1 SDCBP SLC1A5 ENTR1 PIP5K1C HLX CTNNBL1 GJD3 DIPK1A MINPP1 CREBL2 FKBPL FOXF1 SGSH CSF1 SLC15A3 UNC119B TCF21 FAM32A SMURF2
ATP8B2 PRRT1 ZNHIT6 UBE2I STMN3 ANKRD53 PI4K2B ACD MFAP4 SECTM1 PCOLCE SP100 STEAP1 MAP4K5 ZNF408 TPST1 SMNDC1 SERPING1 METTL13 DDX20 TSSK6 LAMP1 PSMB8 PTPRA STAU1
